# type III interferon-mediated signaling pathway

Organism: Homo sapiens
Source: Harmonizome dataset GO Biological Process Annotations 2023
Set type: biological process
Association: gene-biological process associations from curated gene annotations
Measurement: association by literature curation

Genes (11):
- IFNL4 (interferon lambda 4 (gene/pseudogene))
- IFNGR2 (interferon gamma receptor 2)
- IFNL3 (interferon lambda 3)
- IFNL2 (interferon lambda 2)
- IL10RB (interleukin 10 receptor subunit beta)
- IFNL1 (interferon lambda 1)
- IFNGR1 (interferon gamma receptor 1)
- IFNLR1 (interferon lambda receptor 1)
- IFNG (interferon gamma)
- JAK1 (Janus kinase 1)
- TYK2 (tyrosine kinase 2)

Link: http://amigo.geneontology.org/amigo/term/GO_0038196
